# muscle cell of abdominal 7 ventral longitudinal muscle 4

Organism: Drosophila melanogaster
Source: FlyBase phenotype annotations (phenotypic class, or the anatomical structure affected)

Any muscle cell (FBbt:00005074) that is part of some abdominal 7 ventral longitudinal muscle 4 (FBbt:00058742).

Genes whose perturbation gives this phenotype (4):
- Fas3 (Fasciclin 3): Fas3<E25> PMID:9374410; Fas3<Mhc.PC> PMID:9374410
- numb (numb): numb<1> PMID:8426233
- rho (rhomboid): rho<5> PMID:8426233
- Tig (Tiggrin): Tig<x> PMID:9521906

Identifier: FBbt:00000940
Synonyms: A7 VL4 cell
Parent terms: is a muscle cell of A1-7 ventral longitudinal muscle 4; is a abdominal 7 ventral longitudinal muscle cell; part of abdominal 7 ventral longitudinal muscle 4
